attachment of mitotic spindle microtubules to kinetochore
Candidozyma auris, Gene Ontology annotations

The cellular process in which spindle microtubules become physically associated with the proteins making up the kinetochore complex in mitosis.

Identifier: GO:0051315
Synonyms: attachment of spindle microtubules to kinetochore involved in mitosis; attachment of spindle microtubules to kinetochore involved in mitotic sister chromatid segregation; attachment of spindle microtubules to mitotic chromosome
Parent terms: is a attachment of spindle microtubules to kinetochore; is a mitotic cell cycle process; part of mitotic metaphase chromosome alignment
Child terms with annotated genes: mitotic sister chromatid biorientation (4)
Aspect: biological process
Evidence codes: IEA electronic annotation

Genes annotated directly: acts upstream of or within, IEA (4):
B9J08_002064, B9J08_003387, B9J08_004086, B9J08_005042

Further genes annotated to more specific terms (4):
- B9J08_003368
- B9J08_001348
- B9J08_002072
- B9J08_004970
